# PMC7823074-ciaa751 Suppl Supplementary Table 3.xlsx-Up-reg In DM-only-Ensembl ID DMPK

Organism: Homo sapiens
Source: Enrichr library Rummagene kinases
Set type: gene sets mined from supplementary tables of open-access papers
Resource: https://rummagene.com/

Genes (530):
ABHD14A, ABT1, ADSL, AHSP, AIP, AKR1A1, AKR7A2, AKR7A3, AKR7L, AKT1S1, ALDH1A1, ALKBH7, ANAPC11, ANAPC5, ANKRD22, AP1S1, AP2S1, APOL1, APOL2, APOL3, APOL4, ARFIP2, ARL2, ATOX1, ATP5F1A,
ATP5F1C, ATP5F1D, ATP5F1E, ATP5F1EP2, ATP5MC1, ATP5MC2, ATP5MC3, ATP5MF, ATP5MG, ATP5MGL, ATP5MJ, ATP5PD, ATP6V1F, ATRAID, BABAM1, BANF1, BATF, BAX, BBLN, BCL7C, BLOC1S1, BLVRA, BLVRB, BRIX1, BRK1,
BTF3, C1QBP, CALHM6, CAMP, CCDC12, CCDC124, CCDC167, CCDC85B, CCNB1IP1, CCT7, CD3D, CD48, CD52, CD79B, CDK5, CENPX, CEP89, CES4A, CHCHD1, CHCHD2, CHCHD2P9, CIAO2B, CIB1, CISD2, CLEC11A,
COA3, COA4, COA6, COMMD4, COMMD6, COMTD1, COPS6, COPS9, COPZ1, COX14, COX16, COX17, COX4I1, COX5A, COX5B, COX6A1, COX6B1, COX7A2, COX7A2L, COX7A2P2, COX7C, COXFA4, CRISP3, CSTA, CUTA,
CWC15, DBI, DDX56, DGCR6, DGCR6L, DGUOK, DNAJB2, DNAJC17, DNPH1, DPM2, DPM3, DPY30, DUSP23, DXO, DYNLL1, ECE2, ECH1, ECI1, EDF1, EI24, EIF3F, EIF3G, EIF3H, EIF3I, EIF3K,
EIF4EBP1, EIF5A, EIF5AL1, EIPR1, ELOB, ELOC, ELP5, EMC3, EMC4, ERGIC3, ERH, ERP29, ETFB, EXOSC1, FAAP20, FAM174C, FAM50A, FASTK, FAU, FBL, FBXO2, FBXO25, FCER2, FDFT1, FDPS,
FIS1, FLAD1, FN1, FUNDC2, FUOM, FXYD7, GADD45GIP1, GALT, GCHFR, GIMAP5, GIMAP7, GLRX3, GPR18, GRHPR, GSTK1, GSTO1, GTF2A2, GTF3C6, GUK1, GYPC, GZMK, GZMM, HAGH, HAX1, HBQ1,
HCST, HDGF, HIGD2A, HIGD2B, HINT1, HINT2, HLA-DMA, HLA-DMB, HLA-DRA, HMBS, HMGN3, ICAM2, IDH3B, IL17RC, INO80B, JMJD4, KARS1, KCTD17, LAMTOR2, LANCL2, LCN2, LRRC23, LSM2, LSM3, LSM4,
LSM5, LSR, LTB, LTF, LY6G5C, MCTS1, MCUB, MGMT, MGST3, MICOS13, MPLKIP, MRPL11, MRPL12, MRPL14, MRPL18, MRPL2, MRPL21, MRPL23, MRPL24, MRPL33, MRPL34, MRPL36, MRPL37, MRPL4, MRPL43,
MRPL51, MRPL52, MRPL54, MRPL55, MRPL57, MRPS11, MRPS12, MRPS15, MRPS23, MRPS34, MRPS5, MT1X, MT2A, MTLN, MYG1, MYL12A, MYL12B, MYL4, MYL6, MZT2A, MZT2B, NAA11, NAA38, NABP2, NACA,
NAXE, NBDY, NCBP2AS2, NDUFA1, NDUFA11, NDUFA12, NDUFA2, NDUFA3, NDUFA9, NDUFAB1, NDUFAF8, NDUFB10, NDUFB11, NDUFB2, NDUFB4, NDUFB7, NDUFB9, NDUFS4, NDUFS5, NDUFS6, NDUFS8, NFU1, NGDN, NME1, NOAZFP,
NOP16, NR2C2AP, NSA2, NUBP1, NUDT1, NUDT2, NXT1, OARD1, OLFM4, OPTN, OST4, PA2G4, PARK7, PAXX, PBDC1, PCNA, PFDN2, PFDN5, PFDN6, PHB2, PIGC, PIH1D1, PLIN2, PMVK, PNP,
POLE4, POLR1H, POLR2F, POLR2I, POLR2J, POLR2J2, POLR2J3, POLR2L, POMP, POP4, PPA1, PPIA, PPP1R14B, PPP1R3F, PQBP1, PRDX1, PRDX2, PRDX4, PRDX5, PRDX6, PRMT1, PRPF31, PSMA5, PSMB1, PSMB2,
PSMB4, PSMB5, PSMB6, PSMC2, PSMC3, PSMC5, PSMD9, PSME2, PSMG2, PTMA, PTMS, PTPRCAP, PTRHD1, PTTG1, PTTG2, PTTG3P, PYM1, R3HCC1, RACK1, RAD23A, RAN, RASSF7, RBX1, RETN, RFC4,
RGS10, RILP, RNASE2, RNASE3, RNASEH2C, RNF113A, RNF181, RNF187, RNF7, ROGDI, ROMO1, RPA3, RPL10A, RPL11, RPL12, RPL13, RPL13A, RPL14, RPL15, RPL18, RPL18A, RPL19, RPL21, RPL24, RPL26,
RPL26L1, RPL27, RPL27A, RPL28, RPL29, RPL3, RPL30, RPL32, RPL34, RPL35A, RPL36, RPL36A, RPL36AL, RPL37, RPL37A, RPL37AP8, RPL38, RPL39, RPL5, RPL6, RPL7A, RPL8, RPLP0, RPLP0P6, RPLP1,
RPLP2, RPS10, RPS11, RPS12, RPS13, RPS14, RPS15, RPS15A, RPS16, RPS18, RPS19, RPS2, RPS20, RPS21, RPS25, RPS27, RPS27A, RPS28, RPS29, RPS3, RPS5, RPS6, RPS8, RPS9, RPSA,
RPSA2, RRP9, RTRAF, S100A10, S100A4, SAT2, SCAND1, SEC61B, SEC61G, SELENOH, SELENOM, SELENOW, SERF2, SERGEF, SF3B5, SHARPIN, SIT1, SLC25A5, SLIRP, SMDT1, SMIM24, SMIM26, SNAPIN, SNF8, SNRPA,
SNRPC, SNRPD2, SNRPD3, SNRPG, SNRPGP15, SNTA1, SNX22, SOD1, SPAG7, SPCS1, SRP14, SS18L2, SSBP1, SSR2, SSR4, STX18, STX8, SURF2, TARBP2, TBCB, TCEAL3, TCEAL5, TESC, TEX264, TFPT,
THAP11, THOC3, THOC6, THYN1, TIMM13, TIMM9, TIMMDC1, TLE5, TMED3, TMEM134, TMEM141, TMEM147, TMEM160, TMEM205, TMEM208, TMEM219, TMEM258, TMSB10, TOE1, TOMM22, TOMM7, TOR3A, TRAPPC2L, TRIR, TRMT112,
TSR2, TXNL4A, UBA52, UBAC2, UBL5, UBXN1, UBXN6, UFC1, UNG, UQCC2, UQCR10, UQCR11, UQCRH, UQCRHL, UQCRQ, UROD, USE1, UXT, VAMP5, VAMP8, VPS72, WDR18, WDR70, WDR83OS, WNT10B,
YBX1, YIF1A, ZNF358, ZNF428, ZNF688

Study: PMC7823074
